Organism: Mus musculus
Source: MSigDB 2026.2.Mm, Mammalian Phenotype Ontology

Members (34):
- Adam17 (a disintegrin and metallopeptidase domain 17)
- Adamts18 (ADAM metallopeptidase with thrombospondin type 1 motif 18)
- Bag6 (BCL2-associated athanogene 6)
- Bmper (BMP-binding endothelial regulator)
- Btbd7 (BTB domain containing 7)
- Celsr1 (cadherin, EGF LAG seven-pass G-type receptor 1)
- Cilk1 (ciliogenesis associated kinase 1)
- Dspp (dentin sialophosphoprotein)
- Egfr (epidermal growth factor receptor)
- Emb (embigin)
- Fgf10 (fibroblast growth factor 10)
- Fgf9 (fibroblast growth factor 9)
- Fgfr2 (fibroblast growth factor receptor 2)
- Fubp1 (far upstream element (FUSE) binding protein 1)
- Hoxa5 (homeobox A5)
- Igf2r (insulin-like growth factor 2 receptor)
- Itga3 (integrin alpha 3)
- Itga8 (integrin alpha 8)
- Lox (lysyl oxidase)
- Mycn (Mycn proto-oncogene, bHLH transcription factor)
- Nfib (nuclear factor I/B)
- Nkx2-1 (NK2 homeobox 1)
- Npas3 (neuronal PAS domain protein 3)
- Nr3c1 (nuclear receptor subfamily 3, group C, member 1)
- Nubp1 (nucleotide binding protein 1)
- Ola1 (Obg-like ATPase 1)
- Rdh10 (retinol dehydrogenase 10 (all-trans))
- Shh (sonic hedgehog signaling molecule)
- Stk11 (serine/threonine kinase 11)
- Tcf21 (transcription factor 21)
- Timp3 (tissue inhibitor of metalloproteinase 3)
- Tmtc3 (transmembrane and tetratricopeptide repeat containing 3)
- Tubb4b (tubulin, beta 4B class IVB)
- Vangl2 (VANGL planar cell polarity 2)

Gene set: MP_ABNORMAL_BRANCHING_INVOLVED_IN_LUNG_MORPHOGENESIS
anomaly in the process in which the branched structure of the respiratory airway tree is generated and organized
Exact source: MP:0011024
